Set: Astrocytoma
Species: Homo sapiens
Database: Harmonizome dataset HuGE Navigator Gene-Phenotype Associations
Description: A malignant glioma that is has_material_basis_in astocyte cells, a type of star-shaped glial cell, located_in the cerebrum. (Human Disease Ontology, DOID_3069)
Set type: phenotype
Association: gene-phenotype associations by automated GWAS curation
Measurement: genetic association by text-mining

Genes (45):
- APC (APC regulator of Wnt signaling pathway)
- BICRA (BRD4 interacting chromatin remodeling complex associated protein)
- BRAF (B-Raf proto-oncogene, serine/threonine kinase)
- CCDC26 (CCDC26 long non-coding RNA)
- CDKN2B (cyclin dependent kinase inhibitor 2B)
- CTNNB1 (catenin beta 1)
- DMBT1 (deleted in malignant brain tumors 1)
- EGFR (epidermal growth factor receptor)
- ERCC2 (ERCC excision repair 2, TFIIH core complex helicase subunit)
- FGFR1 (fibroblast growth factor receptor 1)
- FLT3 (fms related receptor tyrosine kinase 3)
- GSTM1 (glutathione S-transferase mu 1)
- GSTP1 (glutathione S-transferase pi 1)
- GSTT1 (glutathione S-transferase theta 1)
- H3-3A (H3.3 histone A)
- HRAS (HRas proto-oncogene, GTPase)
- ICAM1 (intercellular adhesion molecule 1)
- IDH1 (isocitrate dehydrogenase (NADP(+)) 1)
- IDH2 (isocitrate dehydrogenase (NADP(+)) 2)
- JAK2 (Janus kinase 2)
- KIT (KIT proto-oncogene, receptor tyrosine kinase)
- MGMT (O-6-methylguanine-DNA methyltransferase)
- MMP1 (matrix metallopeptidase 1)
- MMP3 (matrix metallopeptidase 3)
- MMP7 (matrix metallopeptidase 7)
- MMP9 (matrix metallopeptidase 9)
- MTHFR (methylenetetrahydrofolate reductase)
- NAT2 (N-acetyltransferase 2)
- NBN (nibrin)
- NF1 (neurofibromin 1)
- NTRK2 (neurotrophic receptor tyrosine kinase 2)
- PECAM1 (platelet and endothelial cell adhesion molecule 1)
- PHLDB1 (pleckstrin homology like domain family B member 1)
- PIK3CA (phosphatidylinositol-4,5-bisphosphate 3-kinase catalytic subunit alpha)
- PON1 (paraoxonase 1)
- PTEN (phosphatase and tensin homolog)
- PTPN11 (protein tyrosine phosphatase non-receptor type 11)
- RTEL1 (regulator of telomere elongation helicase 1)
- TERT (telomerase reverse transcriptase)
- TP53 (tumor protein p53)
- TSC1 (TSC complex subunit 1)
- TSC2 (TSC complex subunit 2)
- TYMS (thymidylate synthetase)
- XRCC3 (X-ray repair cross complementing 3)
- XRCC4 (X-ray repair cross complementing 4)
